hsa-miR-18a-5p (part 1 of 3)
Homo sapiens, DIANA-TarBase v9

Targets supported by CLASH (2):
- STX12 (syntaxin 12)
- ZSWIM6 (zinc finger SWIM-type containing 6)

Targets supported by CLASH, Chimeric fragments, HITS-CLIP, PAR-CLIP, qCLASH (2):
ARMC8 VMA21

Targets supported by CLASH, HITS-CLIP (2):
- PDIK1L (PDLIM1 interacting kinase 1 like)
- COX7B (cytochrome c oxidase subunit 7B)

Targets supported by CLASH, HITS-CLIP, PAR-CLIP (2):
ZNF703 ZC3H18

Targets supported by CLASH, HITS-CLIP, PAR-CLIP, qCLASH (1):
B4GALT1

Targets supported by CLASH, PAR-CLIP (1):
- ORAI3 (ORAI calcium release-activated calcium modulator 3)

Targets supported by Chimeric fragments (16):
AKR7A2, FBL, H4C3, HPSE, NACA, PI4KB, RPS15, SLFN11, SNCA, STAG2, TNIP2, UBB, VAMP2, VPS29, WDR74, ZNF404

Targets supported by Chimeric fragments, HITS-CLIP (25):
ABI2, BACH2, CCNA2, CDK5R1, CDV3, EIF6, HOXB9, HOXC13, KCTD20, KIF3A, PMAIP1, PRDX4, PRSS12, R3HCC1L, RPL27, SATB1, SLC71A1, SMCO4, TES, YIPF6, ZBTB21, ZFP41, ZNF181, ZNF287, ZNF776

Targets supported by Chimeric fragments, HITS-CLIP, PAR-CLIP (82):
- CTNNB1 (catenin beta 1)
- PRRC1 (proline rich coiled-coil 1)
- SLC4A1AP (solute carrier family 4 member 1 adaptor protein)
- ZNF292 (zinc finger protein 292)
- CERK (ceramide kinase)
- MED1 (mediator complex subunit 1)
- CPD (carboxypeptidase D)
- OTUD1 (OTU deubiquitinase 1)
- DICER1 (dicer 1, ribonuclease III)
- AP3S2 (adaptor related protein complex 3 subunit sigma 2)
- CMIP (c-Maf inducing protein)
- MID1 (midline 1)
- TRIOBP (TRIO and F-actin binding protein)
- YARS1 (tyrosyl-tRNA synthetase 1)
- RRM1 (ribonucleotide reductase catalytic subunit M1)
- SUPT16H (SPT16 homolog, facilitates chromatin remodeling subunit)
- HEATR6 (HEAT repeat containing 6)
- PHF19 (PHD finger protein 19)
- BAZ2A (bromodomain adjacent to zinc finger domain 2A)
- RRP12 (ribosomal RNA processing 12 homolog)
- ERAL1 (Era like 12S mitochondrial rRNA chaperone 1)
- ZNF264 (zinc finger protein 264)
- UBN2 (ubinuclein 2)
- RAB5C (RAB5C, member RAS oncogene family)
- DCAF8 (DDB1 and CUL4 associated factor 8)
- BTF3L4 (basic transcription factor 3 like 4)
- ZBTB4 (zinc finger and BTB domain containing 4)
- TMEM267 (transmembrane protein 267)
- SIK1 (salt inducible kinase 1)
- KIF5B (kinesin family member 5B)
- MDM2 (MDM2 proto-oncogene)
- MFHAS1 (multifunctional ROCO family signaling regulator 1)
- LAPTM4A (lysosomal protein transmembrane 4 alpha)
- SLC41A1 (solute carrier family 41 member 1)
- SV2A (synaptic vesicle glycoprotein 2A)
- RAB5A (RAB5A, member RAS oncogene family)
- BNIP2 (BCL2 interacting protein 2)
- APEX1 (apurinic/apyrimidinic endodeoxyribonuclease 1)
- PROSER3 (proline and serine rich 3)
- HS3ST3B1 (heparan sulfate-glucosamine 3-sulfotransferase 3B1)
- NFE2L2 (NFE2 like bZIP transcription factor 2)
- TAOK1 (TAO kinase 1)
- ACTL6A (actin like 6A)
- POLE3 (DNA polymerase epsilon 3, accessory subunit)
- ANKRD50 (ankyrin repeat domain 50)
- BTG3 (BTG anti-proliferation factor 3)
- SEC61A1 (SEC61 translocon subunit alpha 1)
- SMIM13 (small integral membrane protein 13)
- MARCHF6 (membrane associated ring-CH-type finger 6)
- SMC4 (structural maintenance of chromosomes 4)
- SCLY (selenocysteine lyase)
- SMG7 (SMG7 nonsense mediated mRNA decay factor)
- KPNB1 (karyopherin subunit beta 1)
- LIPT1 (lipoyltransferase 1)
- UBE2Q2 (ubiquitin conjugating enzyme E2 Q2)
- LIN54 (lin-54 DREAM MuvB core complex component)
- MAP7D1 (MAP7 domain containing 1)
- ZSWIM8 (zinc finger SWIM-type containing 8)
- HIPK2 (homeodomain interacting protein kinase 2)
- REEP1 (receptor accessory protein 1)
- REV3L (REV3 like, DNA directed polymerase zeta catalytic subunit)
- AGPAT3 (1-acylglycerol-3-phosphate O-acyltransferase 3)
- ATL2 (atlastin GTPase 2)
- WAC (WW domain containing adaptor with coiled-coil)
- STEAP3 (STEAP3 metalloreductase)
- SEPTIN2 (septin 2)
- FLAD1 (flavin adenine dinucleotide synthetase 1)
- STARD3 (StAR related lipid transfer domain containing 3)
- GIGYF1 (GRB10 interacting GYF protein 1)
- ARID4B (AT-rich interaction domain 4B)
- ZNF8 (zinc finger protein 8)
- SNRPB (small nuclear ribonucleoprotein polypeptides B and B1)
- RO60 (Ro60, Y RNA binding protein)
- ZNF639 (zinc finger protein 639)
- CABLES1 (Cdk5 and Abl enzyme substrate 1)
- TIMM17A (translocase of inner mitochondrial membrane 17A)
- BBX (BBX high mobility group box domain containing)
- KLHL42 (kelch like family member 42)
- TUBB4B (tubulin beta 4B class IVb)
- RBM38 (RNA binding motif protein 38)
- TNFAIP3 (TNF alpha induced protein 3)
- NFE2L1 (NFE2 like bZIP transcription factor 1)

Targets supported by Chimeric fragments, HITS-CLIP, PAR-CLIP, qCLASH (11):
- CAD (carbamoyl-phosphate synthetase 2, aspartate transcarbamylase, and dihydroorotase)
- FUBP1 (far upstream element binding protein 1)
- KLF6 (KLF transcription factor 6)
- MGAT4B (alpha-1,3-mannosyl-glycoprotein 4-beta-N-acetylglucosaminyltransferase B)
- NCKAP1 (NCK associated protein 1)
- NEDD4 (NEDD4 E3 ubiquitin protein ligase)
- PHC3 (polyhomeotic homolog 3)
- RNF157 (ring finger protein 157)
- SLC35F5 (solute carrier family 35 member F5)
- TGFB1I1 (transforming growth factor beta 1 induced transcript 1)
- XPO4 (exportin 4)

Targets supported by Chimeric fragments, HITS-CLIP, qCLASH (1):
- BIRC6 (baculoviral IAP repeat containing 6)

Targets supported by Chimeric fragments, PAR-CLIP (12):
BLOC1S6, C12orf76, CFAP97, CHAC2, DDX3X, LRIF1, MAP2K3, MTPAP, NDUFAF6, NFKBIA, PSMB5, ZNF740

Targets supported by HITS-CLIP (4537):
CYP1B1, NCOA4, IGF1, ATP1A3, HDAC1, USP14, VSTM2A, STOX1, PITPNM1, SLC8A1, AMIGO1, KLHL23, CPTP, TMX2, IPPK, DZIP3, LGALS8, NUDT21, PEPD, ARVCF, MRC2, GLRA3, LPAR4, UTP18, ELAVL3,
CCNH, HADH, KRT18, RHOV, ENSG00000288640, PSMD14, SHMT1, RNPC3, CCNL2, PACC1, PARK7, LAD1, ENSG00000285547, SH3BP5, RBM41, ILF2, PPIL3, ERCC4, SMAD9, IL1A, ENSG00000267314, C22orf39, ENSG00000286239, PCDHA10, ICA1,
SV2B, CMTM4, PJA1, PHKA2, ATP1A2, MAP2K4, PDE7B, MRPL36, TMC7, ENSG00000266302, ZCCHC8, PTPRG, TLCD5, SLC24A4, STX16-NPEPL1, WFS1, PELI2, CACNA1C, CNDP1, DEPDC1B, INPP5A, TTLL7, GALNT10, NICN1, BOD1L1,
ENSG00000285854, ENSG00000291313, EPHA6, DYNC2I1, FGD1, MRFAP1L1, C4B, AMDHD2, HTR2A, FOXQ1, BCAP31, DNMT3B, ZDHHC1, MSRA, GIPC1, GPR6, HSD17B12, BCS1L, CADPS2, ATP6AP1, TMEM178A, ANK3, BCLAF3, TMEM52, ADGRB3,
NOM1, KCND3, H4C12, SEH1L, BAIAP2, TXNRD2, CUL3, NEURL1B, ENSG00000285253, SEMA3D, PIGY, SLC26A4, TRIM62, TMEM8B, CP, ACO1, ATP6V1C1, ZNF879, BRSK2, IGSF11, CAP2, CERS4, AP1S2, PNPLA4, MAST1,
TUBGCP4, SPIRE1, SYN1, SOCS2, WDR25, CDC42BPA, CNTFR, AHI1, PAQR8, POU3F2, PITPNC1, TMEM150C, MB, MROH1, ENSG00000289692, ENSG00000282218, SRXN1, EZH2, TLE1, PCDHB14, RNF213, PDCD5, MMD, ENSG00000198211, TMEM38A,
FABP4, SREK1IP1, RNF166, YBX3, RADX, RASD2, ABCC5, POU6F1, SPAG5, DGKE, TMEM161A, PDZD2, PIK3R3, RGS2, OSTM1, SPATA2L, KLHL25, ZDHHC21, PEX7, CTNNA3, NEK8, ALPI, RASAL2, LY6G5C, SLC13A5,
PLEKHG3, TTR, EMX1, ZFP14, DLD, PMPCB, TBX2, IKBKG, ADAMTS12, THAP12, CSPG4, SGMS2, EFCAB11, BLMH, HOXC6, CNKSR2, ATL1, AMBRA1, VWA8, CEP135, NR2E1, LPIN2, FOXG1, ABCC4, IQCB1,
ZNF66, AVL9, IDH3G, ZNF30, KICS2, SCN2B, ELAC2, PLCE1, PIAS2, HHAT, SOX5, PCDHGA9, PPFIA3, SPON1, MCF2, PRKN, RABGEF1, NIPSNAP3A, ENSG00000266086, NXPE3, TNR, RPS20, POLR1F, TYROBP, LRRC4C,
RASAL1, USP10, DUSP16, TMEM196, AMER2, CSRP2, THSD7B, TASP1, GFRA1, PGR, RPGRIP1, MRM2, GRIN2A, PRICKLE2, RAB11B, CHRDL1, IRGQ, MRTFA, MPND, SRRM3, ERCC6L, S1PR3, CSTF3, YY1AP1, POLG2,
KIF13A, ANKHD1, SRRM4, DERA, SLC66A1, GMPR2, NME4, CDH5, PCDHGA6, SYTL4, TECTA, EME2, HDAC4, FOXA1, ENSG00000272410, ZNF865, USP2, SLC2A4RG, CADPS, NR3C2, SUPT4H1, PSMD1, LOC122526780, IARS2, NIPA2,
MIER3, NHSL2, CHGB, VPS11, ENSG00000288520, GALNT4, RPH3A, DNM1, MOAP1, NEMP2, ZNF341, RASSF4, SLC25A5, GABBR1, MYRF, TMEM45A, CYP26B1, PDIA5, PHAX, COL24A1, UBE2J1, DPH3, CNTN2, UBE2L3, FUBP3,
TMEM243, TTLL5, PBRM1, XKR7, PDGFRB, OPRL1, BAG5, UBE2I, CMSS1, TRAF6, PIK3R2, MCOLN1, CAPN5, TARS2, ENSG00000284989, NEFH, C1QB, SLC5A6, LIPE, YPEL1, VWF, MOG, MFGE8, P2RX6, ATP13A1,
RORB, OSBPL7, EMC2, DNM1L, TAFA1, C1QTNF3, SFXN2, RSPO2, SLC44A4, TIPE1, PTPRN, ZNF547, PTTG1IP, NFS1, CORO1B, RIGI, MMUT, ENSG00000285505, F13A1, KCNK10, MID2, ABCA6, TMEM106B, C9orf78, MAPKBP1,
C1S, LINGO3, SLC39A14, PON3, PRXL2A, TUBE1, RFWD3, C4A, ENSG00000279956, RIMKLA, BCAN, ZNF211, TCEAL7, PADI2, INSM1, SREK1, RIPK4, IMPG2, NECAB1, TFDP2, SALL2, ENSG00000284946, ASTN1, TMEM167B, MACROH2A1,
PLXNA3, MSANTD3-TMEFF1, CYCS, PEX19, PHKG1, FIBCD1, SAP30, ELP4, DLG2, NOS1, EPB41L3, WIF1, TMF1, PEF1, ARMCX5-GPRASP2, FRMD5, BCL7A, VDAC2, ZSCAN18, QARS1, NCAM2, RAB11FIP4, SLC38A12, CEL, COQ3,
SELENOS, LRRC4, SIRPB1, HTR3B, MTCH2, RAB40B, TIMCC, ABAT, QPCT, ENSG00000257921, SNRPD1, ST6GALNAC5, ARL13B, BAIAP3, YIPF2, TSPAN33, ENSG00000285779, SNX11, PRKX, KCTD15, MPG, SLC35F6, CEP295, MTUS2, GRHL2,
COLGALT1, MGAT4C, ZNF862, CNPY4, SPRY2, EFNB2, UBE2E2, USP4, UPF3B, CX3CR1, EI24, ZNF500, MTX2, LRRC7, PAQR5, XPNPEP1, C19orf12, SIPA1, LSM7, PRPS1, VWA5A, STAB1, GLIPR1, CCDC82, CDKN2C,
HTR1A, APOBEC3B, AGTRAP, KLHL7, ZNF462, ATP5F1D, ABI3BP, SLC35A4, TMLHE, LY6H, SOWAHA, HPCA, CIAO2B, HS3ST4, LRRC4B, PPIG, NSUN4, TSHZ2, AKAP8L, IPO8, ENSG00000203546, PCP4L1, C1QL3, NPY5R, CARTPT,
CORO2A, ASL, DNAJC24, ENSG00000284341, ZNF548, EDC3, ADGRE2, TRIQK, SNU13, ZNF737, ATP12A, TMED4, MYB, TOB1, RANBP9, NOTCH2NLC, APOL6, CRTC1, GALNT15, CCDC174, IGFBP7, CUTA, DAPK3, FAM114A1, DCN,
ALX4, NFKBIB, VIP, STK33, MTA3, MPPE1, TGFBI, ENSG00000288695, BLOC1S2, PTGS2, MAGOHB, TRIP4, ZNF579, ATRX, KCNT2, ERN1, ELAPOR2, KHDC4, SLC6A16, TACSTD2, PDE1C, ZNF765, PCDHB13, RBFA, TMEM129,
LEO1, ADAMTSL1, MRAS, MNT, MRPL16, NQO2, FANCL, HECA, CIAPIN1, PTK6, WSB2, TSLIG3A, SYN2, LTBP1, ENSG00000258677, LRRC28, FASTKD1, FBXO6, MT2A, ADH1B, GRB10, PTPRO, GRIA4, KATNBL1, TMEM116,
ARHGAP44, KATNA1, TPT1, TOX2, SNRNP27, HAS2, SH3RF2, MUC20, CEP70, NPTXR, LETM1, ZDHHC6, FSD1L, NDN, ASAH1, MRPS18A, PFKM, ASIC2, UQCRC2, CHDH, HLCS, SORBS2, KIF1A, SLC9A8, ACVR1,
PLCH1, YKT6, UBE2K, AP3M2, C1orf198, RAD51B, TOB2, EPS8, TAF9B, DHPS, DGCR2, PCDHGA3, DNAH5, EPB41L1, CHCHD6, UNC5CL, CCNB1IP1, NRARP, TBC1D10A, NAV2, CNTNAP3, ZRANB2, PRKCI, CHEK2, NAAA,
ZNF554, PIGB, KCNH1, CTNNBL1, MINAR1, HEMK1, DHX15, GPS1, TMEM265, ZNF521, CSF1R, FAAH, SSTR1, USP6NL, WDR62, ATP2C1, SMARCB1, MDH2, ACSL5, RHPN1, LRCH4, NAPB, PLEKHA4, GEM, FBN1,
TIMM23, ST6GAL2, COQ5, PTHLH, FOXC2, PIP4K2B, MYT1, STC1, LRATD2, PDZRN3, CACNA2D1, MTCL3, VWC2, ATG4D, MINDY3, ENSG00000249209, SLC30A3, RPSA, NRCAM, RBMXL1, FAM234A, MAMDC2, DOCK9, IDS, NONO,
THSD1, FLOT2, TMEM63A, RPS3A, ZC3H11A, RASGRF2, CERS6, AKR1A1, CMTR1, HOXA4, SEMA3G, LRP4, EPHB1, ARPC2, SMIM46, SLC41A3, S100A16, DHX29, FLT4, PRPF3, SMIM12, LRRC20, MAPK14, ORMDL1, KANK2,
FZD5, MED24, PNRC2, GUCY1A2, ENSG00000254553, PCED1A, NDUFB6, PCOLCE, UNC80, ZBTB12, ATAD1, REPIN1, NAGA, COX20, SLIT1, ENSG00000285791, SERTAD1, MRS2, P2RY13, NDST3, KCNQ5, CLCN6, SIRAL2, AK5, TMEM185A,
ENSG00000284057, TRIM9, SNAPC1, RAPGEFL1, MFSD2A, PTCD2, PPIL4, ENSG00000260836, HAUS6, RETREG1, GLRB, GPR161, PTPN22, GPC5, DOCK4, ADI1, C19orf33, PNRC1, OBSL1, SPOCK1, DMTN, GOLM1, EML6, LMO7, WNT10B,
ACAA2, FBXO16, ENSG00000290230, ANTXR1, NRXN2, SIAE, ANAPC2, SMC5, MATCAP1, CGRRF1, BRCC3, OIT3, ST18, WWC3, FBXW8, BNIP3, KCTD5, B2M, BARD1, ERCC3, TXLNG, SEMA4C, PINX1, TMEM225B, CLSTN2,
CDO1, PTPRZ1, NECAP2, USP49, CDK11B, NSMF, NME2, ARAF, ENSG00000283189, PGBD5, FAM50B, TTLL11, SDR42E1, PARP9, CYP4V2, RAB30, RWDD4, TMEM254, MPST, GPR88, ARHGEF26, ENSG00000265118, PDCD2L, TIMM44, D2HGDH,
DCC, CRELD1, DDX18, THOP1, ENSG00000261147, SCN3B, MAGI1, SLC9A7, PER3, GON4L, SSBP2, USP27X, RPS6KB2, PDE10A, EPN2, DYNLT5, STX7, ZFY, PPP2R3A, NAB1, SS18L1, GJD2, WBP4, WNT7A, APC2,
RARA, DYNLL2, ERFL, NSF, PRTFDC1, SLIT2, PIGX, TFPI2, WDR11, C1GALT1C1, VMAC, LYRM1, PPIP5K1, SRP14, PRKAR2B, MARK3, DIAPH2, GPD2, LDB3, CC2D2A, KDM2B, LAMA2, CCDC66, POLK, ARRDC1,
ALB, AHCYL2, SNURF, MXD4, C1QC, TRIB2, MDH1, LDLRAD3, PGBD1, CEMIP, CSGALNACT2, CHP1, RASSF8, ETNK2, MCM3AP, CREG2, PSMB2, SH3GL1, DAXX, WDR45B, FOXL2, ZNF697, MRPS23, ASB5, PAPSS2,
RARG, MRPL3, SEMA6D, COL3A1, UNC50, PHYHIPL, VPS50, VMP1, EFNB3, RUNX2, TXNDC17, CALN1, ITCH, RALBP1, SEMA3E, SPCS1, TMEM276-ZFTRAF1, PRLR, PTPRC, C1QA, DNAJC21, JAK2, SCRT1, METRNL, NFASC,
KLHDC9, INPP4A, ADGRD1, PHLPP1, MYLK, ENSG00000285827, CTNS, ENSG00000274944, FSTL4, NFX1, ZNF585A, GCLM, UBE2W, DECR2, TTC38, SEPHS1, ARHGAP21, EFHD1, ABCA4, TBP, HADHA, NBPF8, ARL14EP, LRRC2, EEF1AKMT3,
ANO10, HERC5, CDIN1, EHD2, SCN4B, MYEF2, MMGT1, DDN, B4GALT4, FSCN1, CHMP7, TESPA1, RNF19B, KBTBD3, GJC2, CCDC117, ZFPL1, ERCC1, SUPV3L1, EPB41L2, ARMC9, RAMAC, SMIM3, TENM1, ZBTB11,
DHX37, KIAA1549L, EPC2, WDR48, GBE1, SYNE3, TMEM179, PLCXD3, GNAL, PLPPR2, PDZD7, P2RX7, CCSER2, SUSD1, PACSIN3, STX4, DAAM2, PCDHA8, NSUN7, DARS2, TOM1L1, GPRASP3, PHACTR1, GATC, INSR,
RAD54L, LRRTM3, CNTROB, TSPEAR, SNAI2, TMC4, WDFY1, CPB1, PLEKHJ1, HRH3, ENSG00000289697, EIF1B, CELF4, TMED9, RNF180, ZNF326, DNAL1, LIN7A, NUDC, POT1, FNDC1, GSR, PSD, PCDHGC5, DDIT3,
UTY, UBXN4, MLST8, HMGB1P1, NAP1L2, ABCA3, ATF6B, TDRD1, SPSB1, HTR5A, KLHL4, PLBD1, SUZ12, DLGAP2, CD40, SCARF2, SHROOM2, KCNK1, ACOT11, TRPM4, RWDD2A, H2BC21, MCHR2, CDK5RAP2, THSD4,
SMOC2, SPG21, MAN2A1, TRPM7, ENSG00000285542, ZNF710, PIK3CA, HLTF, INSYN2B, ANXA9, NAA15, UVRAG, SPIDR, AKR1B1, ENSG00000285953, DYNC2H1, PDS5A, EMB, ENSG00000272916, MAPKAPK2, GOLGA4, GTF2IRD1, NOB1, HNRNPA0, COQ9,
ENSG00000256566, FRMPD1, HDHD3, KCTD8, PPM1F, CRACD, ZNF610, LRPPRC, FBXO36, MAP6, GDAP1L1, NTRK2, SLC26A2, ENSG00000268643, CCDC87, ENSG00000284461, BLOC1S1, ATP1B3, CLIC5, EEF2K, PRICKLE3, MATN2, CCDC24, CFLAR, NRXN3,
ITGA8, MTSS1, CEBPG, RGS5, TPK1, STXBP2, SARNP, PITPNA, CNIH1, MICU1, CEP95, ENSG00000258653, KRABD3, LNX1, LMAN2L, PPP2R5C, TRIM35, SNAP29, LTO1, SYT16, CCL2, EML2, TSC22D1, ARFIP1, MICOS10-NBL1,
THEM6, SLC6A4, CLCN4, OSBP, FOXN3, RHEBL1, MOCS3, SELENOP, NEMF, WSB1, CPA1, ZNF454, HCN2, ENSG00000285304, UNC5A, TEX10, RBP4, KLHL26, TMEM245, BDKRB2, COQ7, SGK3, PCDHGB7, OSM, C8orf82,
C2CD4A, LOC128092246, SOCS1, USP35, SRPX, GALR1, DOLPP1, ODR4, ENSG00000288550, RAB36, FAM114A2, SYCP2, LOC122539214, GK5, ENSG00000285942, CDC16, FAM135B, TWF2, SLC5A4, TMEM41B, DCX, PNPLA2, EXOSC2, MRPS30, TGIF2,
MED26, CEP162, MZT2B, PELI3, PRKCG, HEXIM1, CYB5A, SCYL2, COBLL1, CSMD2, FER, ARHGAP18, PROM2, TOMM34, TLCD4, WDR59, KLF4, MAP3K10, XKR4, ZNF205, FXYD6, ALG3, RCCD1, RECQL5, RSL1D1,
MYL9, TPP1, LUC7L3, SRSF8, RAP2A, PWP1, ZNF317, NME3, ENSG00000188223, PTK2, SYT13, CDON, MS4A7, ADGRF5, ACTR10, PREPL, FADS3, HLA-DPA1, BCL11B, ENSG00000261832, NCALD, ACTL6B, UNC93A, PDGFC, STAMBPL1,
TSLIG3C, TSPYL2, TRNP1, RTN1, STON2, PIGF, OTOGL, ENSG00000285991, SYT11, SYDE2, ZNF572, SLC4A10, SLC35E2B, UTS2B, CASD1, TNS2, PLA2R1, ENSG00000254692, ATP13A4, PARM1, JAKMIP2, WNT2, RAB27B, GPR85, CTTNBP2NL,
SLC25A26, PTCH1, PDF, SERPINB6, CHCHD2, PJVK, MED8, VPS53, OXSR1, HMCN1, NUDCD2, SOCS3, ZNF280D, OLA1, ZNF285, CRYAB, HOXB6, ARRB1, MRPS33, ANAPC13, PTPRA, TBC1D22A, SIRT1, TERF2IP, GPI,
NGEF, SLTM, MTMR10, ARL4D, FLYWCH2, ARLN, RTN4, ZNF189, ENSG00000288591, GREM2, ABCD4, ALDH1L2, UBE2F-SCLY, TENT5B, TAPT1, PCDHAC1, ENG, MARCHF5, CLASRP, DNAH7, ENSG00000272921, KCND2, RNF144A, CDKAL1, RYR2,
ZNF426, PCYOX1, TMPRSS2, ENSG00000268083, NDC80, LRRN1, SPICE1, AMPH, DNER, ZNF502, SLITRK2, RHOD, BHLHE40, BMPR1B, ARPIN-AP3S2, CYP1A2, SLC29A4, ENSG00000197991, TUBGCP6, SCUBE1, COQ10A, RIMS2, FPR1, CHL1, GDPD1,
PCDHGA5, TRERF1, SPRYD3, ADGRB2, MARCHF1, HSPA1A, CPNE4, PALS1, SLC19A2, LIG4, SDHB, TCEAL9, TLCD4-RWDD3, GABRA4, CITED2, CHST2, GPR171, MBOAT7, COLGALT2, PGRMC2, PELI1, TDP1, CD180, GNG2, SIDT2,
FNBP4, TOP1, SPATS2, ZSCAN32, CAV1, RGL2, STOM, DBN1, GJB6, POMT2, RPL8, ESD, KITLG, NALF2, THRAP3, RELN, HAGH, CNR2, ARHGAP32, SPRN, SLC10A6, ENSG00000258728, ACAD10, MTFR1L, CLSTN3,
STXBP3, PCDHGA11, RPL32, FCF1, PRPF39, HS6ST3, SMAP1, TECPR2, TMEM106A, FAHD2B, TMEM256-PLSCR3, UST, CHST11, CHORDC1, THNSL1, MALRD1, SDC2, CPEB1, IDI1, TMEM158, LDHA, HDAC9, CD302, MRPL15, ENSG00000267618,
OPRK1, SEC24A, ENPP2, IFT38, CTSH, SNAP91, SLC4A7, HSPG2, TBC1D25, ATF3, ADCY2, CRY1, CHRNA5, TAF15, ELAVL1, PTDSS1, SLC25A40, RAB3IP, TGIF2-RAB5IF, IMPA1, ENSG00000256646, STK32A, CAMK1G, FRRS1L, RRAGB,
PDK2, WDR19, ATP11B, TC2N, MCU, ALDOA, WHRN, C1QL1, ENSG00000258790, KIF26B, MRPS11, TMOD1, AGBL4, SYNPR, CCT2, RNF141, COX19, VXN, USP1, DUS2, MAN1A1, PLCB3, RMP64, ASB6, GPR75,
PRDM12, CD276, RDH14, NOXA1, TMEM135, AFF2, RNMT, PIP5K1B, CCDC28A, PCDHGA2, ENDOG, SMC6, CNTNAP1, MAGI2, WDR46, SAV1, ENSG00000258466, TMEM230, SIPA1L2, ETAA1, ENSG00000259522, GRID2IP, RSAD1, DIABLO, PRR7,
LCORL, ITGB5, PTK7, ATP2B3, TAF5, EFEMP2, PPP1R1A, PTPN9, NPTX2, ZNF224, EPCAM, LRRTM2, FYTTD1, LRP11, VWA2, KCNIP4, SASH1, SLC38A4, UQCC1, LIMS2, RARS1, C11orf87, H4C5, BDNF, CIAO1,
USP6, UBN1, ZNF738, NRDE2, RIOX1, RAMP1, TANGO6, CACNA1B, WDR45, PYGL, TMEM132C, CCS, CLIC1, ENSG00000290315, A2M, KATNAL2, USP25, SUSD3, GTF2H2C, PCDHB12, ABCD3, FAM131A, MAPT, NOL11, GASK1B,
SAMM50, EID1, YWHAH, ATP5PO, ZNF654, TMEM234, BCAS2, ZNF540, STXBP4, SCN3A, KYAT3, CPAP, TATDN3, SYNJ1, ITIH5, ENSG00000288699, EVI5, PLXNA2, DEPDC5, PNPT1, DCUN1D4, NADSYN1, SIMC1, ZNF528, DHX32,
SLC15A3, RNF115, VAMP1, GPR155, TRPC3, LPIN1, ZNF527, NCAN, PLBD2, CIART, KCNS2, HMGXB3, SVOP, CSF3, ABCB1, PDE1A, APOO, AIG1, GLT1D1, MLH1, KCTD14, FXYD5, SLC25A13, NDUFAF4, C1orf21,
TLK2, TDRD3, CARNS1, TSC2, GRM1, NUPR1, STAU2, RHPN2, PSMA1, RSPO3, GNPDA1, PIGBOS1, ALG12, PCDHA11, TEX35, C3orf70, COG6, AADAT, SLC2A12, ADAM12, UBR7, CSK, CEP55, GLIS3, ENSG00000288637,
SIDT1, DKK3, OSBPL8, EIF4EBP1, RASL11A, GPATCH11, EML3, KNTC1, KBTBD11, IGFBP6, KANSL2, ASCC2, LY75-CD302, ZNF611, RASA3, CACNA2D3, DSCAM, FANCF, DPY19L4, SPG11, PLXNB1, ASH2L, CSNK2A3, OLIG2, PPA2,
SPTSSB, DAP, INTS8, NR5A2, ABLIM3, NKX6-1, TMEM170A, LPCAT1, FOXO3, ENDOD1, HHIP, GPR162, TMEM278, NOTCH2NLR, ERBIN, PLPPR4, NAPA, SPRYD7, PCDHGB2, TRIM2, ANKZF1, USP21, ANAPC4, ZDHHC4, POLE2,
SEMA6A, RABGGTA, TIMM9, NDRG4, ANO6, NLGN4X, BCL7B, BRCA2, TSPYL5, NKAPD1, PANK4, TM2D3, GAS1, GPRASP1, GLB1L, FRAS1, ADAMTS6, SLC6A15, FAF1, ENSG00000285000, PCID2, ABCC10, ADSS2, GPR12, PPARG,
ENSG00000249319, LMF2, LRP8, OLFML2A, HLA-DQB2, SCAI, LGALS3, XPA, MAPK4, GSC, TLN2, CRLF3, TYRO3, GZF1, NTN4, BCL2L2-PABPN1, TRIM23, COQ8A, BRINP1, NXN, CADM2, VPS26B, IFT80, RNPS1, ST3GAL3,
LMO2, RGS4, BPNT1, MEIS2, SLBP, SLITRK6, PRKAR2A, ENSG00000255439, ARPC5, RPL17, SERPINB1, HS2ST1, TGFB3, STK36, FCHSD2, ENSG00000268193, GSDME, PHF2, UFL1, PAPOLA, SHKBP1, SNX29, ATP8B1, FKBP8, VAC14,
DNAJC22, RIPOR2, PUS7L, TEAD1, NUDCD3, LRP12, INO80B-WBP1, GFM1, MAML2, TADA2A, CTIF, PRIMPOL, DSN1, BDP1, ENSG00000255639, TMEM208, LRIG1, GABPB2, EIF1AY, GREB1, DENND2B, KLHL12, SLC12A2, CD2BP2, CEP170,
AP2A1, DRD1, PGM2, MCOLN2, SEPTIN8, DPYD, TRPC4, TCTN1, MPI, NBAS, INTS11, SPOCD1, RFFL, SUN1, IL1RAPL1, VPS16, KCNK12, PWWP3B, RAB34, ECH1, PPT1, CEP41, MAL, COPS2, SMKR1,
SLC35C1, KDSR, CLHC1, GRID1, THBD, CUL2, ENSG00000250349, EHBP1L1, SLC25A27, MAB21L1, ENSG00000269711, MAP3K7, ADAMTS1, ALDH5A1, HMGA1, RNF227, STK40, LMLN, DDX50, C5orf15, MMP16, PLXNC1, WT1, PCDHGB4, RCL1,
ESF1, GNAQ, NFYB, LPCAT4, COL11A1, PCSK2, MFSD11, PRODH2, ADAMTSL5, TKFC, CDIPT, PSAP, PCSK9, WDR75, CDH6, PRSS22, PHKG2, ENSG00000258064, SLC24A3, CFAP91, MTRFR, AGO4, FBLL1, KHDRBS3, NSUN6,
CDH23, TFEB, KCNRG, SCPEP1, SDCCAG8, TEAD4, CD47, CLASP1, SLC66A3, FDPS, NR1D2, NUDT4B, ALDH1A3, CHMP5, ZNRF3, RHOBTB1, NUDT15, MAP4K5, ARPC4-TTLL3, TPBGL, DUT, GSTCD, COQ6, CPSF3, PIK3C2B,
PPM1H, TRIM56, FAM171B, IK, AC025283.2, HNRNPA1, TOGARAM1, ARPC4, ZBTB16, AGTPBP1, SCN9A, PRUNE2, UNC79, SYTL5, ARL2-SNX15, RALGAPA2, KCTD16, XYLT1, CDH13, MAP2, RPL14, ABCA13, SLC25A17, CAMK2D, OGFRL1,
NEU4, SDF2L1, ASB18, GNPTAB, POLR3B, ALAS1, ALPL, TRO, ADCY3, RHOG, COL5A2, TFAP2A, GABRB3, ABHD6, ASAP3, ENSG00000283228, PTCD3, GABRA1, PPHLN1, C5orf22, HLA-B, PAQR6, TEF, ENSG00000289694, ZNF671,
XPC, MAN2B2, ME2, ISLR, FMN2, FBXL17, MCTP1, USP42, DNMT1, ARGLU1, KLHDC4, PHLDA2, ENSG00000263809, MTNAP1, ABCE1, SOX13, ELOVL2, ENSG00000266953, NUDT16L1, CPPED1, DCLK1, NEMP1, DNAH1, FOXP2, WDTC1,
RUFY3, DNAAF9, LGALS1, RIMS1, RTL5, TBC1D22B, NCKIPSD, FAM204A, THRB, DSCAML1, RPS10, CENPL, PGP, LIG3, ATP2B4, LPAR3, CTH, RBBP4, ANKRD46, BHLHE22, PRSS35, IFT140, DISC1, HIP1R, DDX20,
ZBTB9, PAIP2, KCNV1, PGRMC1, RASL12, B3GALT2, SRGAP3, WDR31, GLE1, SLC20A1, DHX9, XRCC6, PSMD4, CFH, ERG, IGF2BP2, GALNT2, GPR27, ABLIM2, OSBPL2, GNAO1, TARBP1, TGS1, COL8A1, NEFM,
PPFIBP2, MXRA7, EDEM1, STMN4, VANGL2, UBAC2, UNC93B1, RPLP0, DOCK1, SLC25A16, IFNAR2-IL10RB, FARSB, RPL36, DBT, PCDHGA10, PCDH19, TAF13, PTCHD4, SIRT2, NFYA, RELB, GABRB2, VPS41, RFTN1, PCDHGC4,
KIF3C, SLC16A13, DIRAS2, WDR73, ZFP1, DACT1, OSR2, GPR150, NDUFA10, LRIG3, HNRNPF, HSPA13, MCM8, SOS2, FBXO38, CLMP, LHX4, ENSG00000256500, CCNK, FBXO48, MAP2K6, NBPF12, RASGRF1, KCNK9, SLC27A1,
ENSG00000255339, ATXN2, CHD6, XRN2, RUSC2, ZNF141, WDR7, ZNF302, GGT5, NLGN4Y, CAVIN2, ENSG00000287856, PCDHGA12, MAF, GSPT2, SALL1, CNNM1, GNA13, XAB2, APEH, RRAGC, MYH10, TRIM44, DSG1, SYNJ2,
KDELR1, HYAL3, CACNG2, CLPTM1L, APBA3, H3C14, UCP2, CEP89, BCL2L13, NLRP1, CNNM3, ZFC3H1, PRKCA, KNSTRN, CEP85L, SMPD1, PROX1, SPTLC1, COL27A1, ESR2, EIF2AK1, SLC16A12, USB1, TSPAN17, IGSF22,
APBB3, TRMT6, VEGFC, ASB13, DLG3, PCLO, PGK1, TIA1, TMEM87B, MUL1, CBARP, POU6F2, GPD1L, POMT1, SORBS1, PFKFB2, ARNT, ZNF510, HERC3, MYCN, SEZ6L, ISX, DNAH10, PFDN4, GPR173,
FRY, SEPTIN3, VN1R1, SIK3, AP3D1, DPF2, ALS2, ENSG00000285708, ZNF830, GON7, SCX, CASTOR2, KNOP1, TOE1, ZFHX4, CBR1, RALY, NUP214, ZFP3, PARP14, ENSG00000268173, GPER1, CRTAC1, GABRG1, FBXW5,
UQCR10, PGM5, VPS39, FAR1, PRAF2, ST8SIA2, PTPN21, ZNF438, ARHGAP20, H4C9, DDAH2, CHRM3, KANSL3, CARMIL3, BPHL, PCDHA3, CD300C, RSPRY1, LRRC1, MRPL27, HECTD3, PAPSS1, SAPCD2, LRIG2, KIF7,
R3HDM2, GTF3C3, OXCT1, PCDHGB3, WNK3, CTXND1, COL5A1, INTS4, LLGL1, ACSL6, ENSG00000272617, CNTN1, SLC22A3, ZNF84, GALNT1, FLT3, SLC29A1, OR2M3, ABTB3, ONECUT3, DUSP19, EIF2B3, RAB4B-EGLN2, SLC25A14, GPLD1,
MSH2, FAM50A, DHRS4, LRRN3, CRAMP1, SLC35B3, TTK, SPOCK3, IGHMBP2, FGF9, SOAT1, CHADL, SLC7A7, AGK, MRPL44, EXT2, TRMT1L, TMEM100, ZNF280C, ZNF354A, AJAP1, BMS1, TM9SF4, SENP1, MAP4K3,
ENSG00000286235, HCN4, RCAN3, MTERF2, ALKBH1, ATXN10, USP38, MGME1, BACE1, KIAA1958, TOX, C1QTNF4, FAM107A, PLEKHG2, PDXP, NALCN, CETN2, CARS1, EIF1AX, OTUD7A, SMARCA1, ATP9B, TAT, FN3K, LATS1,
CGNL1, MTARC2, CACNA1D, MED20, ZNF506, RBMS2, DENND2C, KBTBD8, NHSL1, CNPY3, TCFL5, ENSG00000282278, IRAG1, PCSK1, POMK, BRD1, ZHX3, INPP5D, FGF12, OLFM1, PIK3R4, GRK3, LRP2, TLR7, LRPAP1,
GPRC5B, URM1, GPSM2, NKX6-3, SLC1A1, SCRN3, WASF1, COXFA4, NRN1, DNAJC6, PGM1, MAP2K5, P2RX4, ULK2, GPM6A, RRAGA, COL4A5, DTWD1, AMOTL1, RGS7, LYRM7, ANKRD40, NLRP3, BRD7, MAP2K1,
TSPAN15, COL6A3, PLSCR1, FLRT2, MLC1, USP15, MPPED1, PTPRU, MYLK2, RCAN2, STRBP, ZNF276, XKR8, CFB, ENSG00000276087, LRRC42, STX11, CACNG8, SLC7A2, PPFIA4, ENSG00000291240, ZC3HC1, SSTR2, KLHL41, NSDHL,
DSTN, COMMD3-BMI1, TXNDC16, DGAT1, KCNT1, FKBP5, KIAA0319, MEIS1, PRMT7, ACSL1, CSMD3, MAP3K11, UAP1, ZNF585B, TRIM39-RPP21, TTN, ALOX15, ENSG00000260342, MAP1A, CYTH3, SIAH3, WTAP, EPB41L4B, EXOC6, GUF1,
NRXN1, OLR1, PPFIA1, C11orf68, ATRN, IGFBP5, ELL, PSMC1, TAGLN3, ORMDL2, NRG1, ENSG00000269533, ENSG00000251357, PM20D2, POLH, SURF4, RBMS3, CBX4, APPL2, FBXO5, ZNF17, CCDC170, TRIM14, SS18, ATP11C,
GTF3A, PHLPP2, ROBO1, CASP4, RAD51, ATG7, KIF1C, PAK5, CARHSP1, CUX2, BEX4, LIMCH1, LIPG, LOC128706666, AUP1, OSBPL3, CLCN3, ZSWIM7, RUSC1, FOXRED2, CAT, ENSG00000259529, GANC, PRSS2, HTRA1,
DRICH1, TRNAU1AP, NINJ2, RANGRF, MBIP, ENSG00000283321, TP53I3, PDIA4, KCTD21, PDCD10, NOVA2, ZNF875, BACE2, ATP6AP2, SLC32A1, FAM43A, LMTK1, CHD7, MMS19, SFXN3, TARDBP, ISCU, TOMM6, RPA3, NTAN1,
SDR39U1, MGAT5B, PDE8B, RNF26, SUGCT, POC1B-GALNT4, FOXO3B, EYA3, CITED4, ASF1B, AGRN, CCDC50, MCFD2, FGF1, NPHP3-ACAD11, FOXA2, ARHGAP26, ZNF146, C1orf56, CLCF1, LTB4R2, ARPC3, MEF2A, TMEM14C, UBE2L6,
VASN, CD248, VRK2, ZCCHC7, BORCS7-ASMT, TMEM39A, SENP3-EIF4A1, SCG3, DYSF, ENSG00000285641, TULP4, DENND6A, SCD5, UBLCP1, PLXDC1, VPS33B, SPATA18, ZNF25, SDHA, RALA, KDM5D, CADM4, ATRIP, REXO2, SLC6A11,
AP4B1, GNB4, LITAF, ARRDC3, FAM217B, TIAM1, ETFA, YPEL2, RASGRP3, ENSG00000285625, PCDHA13, NPHP4, FOCAD, NAT16, URB2, TCP11L2, FJX1, CDAN1, NCBP1, ENSG00000272305, BAZ2B, ADAMTS14, PPM1D, SRP72, OTULIN,
ITGA7, KIFC1, ANKRD34A, PAWR, SLC35A3, KANSL1L, TMCC2, TEAD3, SYNPO2, KRR1, TMEM151A, ZNF184, UBASH3B, OAZ1, PHF24, TPBG, H1-5, ANK1, SAP130, CPA2, IL17RA, ADGRL3, UGP2, CWC25, RRP1,
EIF4ENIF1, SGO2, ENSG00000284820, ENSG00000258674, DNAJB5, ENSG00000256206, EMD, CALY, DYM, NSG1, IGFBPL1, RBFOX1, UBE2V1, PLCL1, TMTC4, PCDHGA1, KLHL32, CCNA1, NUMBL, CCDC77, IL33R, MDGA2, CALB2, ZP3, SLC18B1,
AGL, FGFR1OP2, NBPF26, GTF2E1, IER5, CFAP44, CRBN, GLDN, SKIC8, DLL4, ARF4, COA7, PLOD1, SCN8A, CEP126, LONRF2, MRFAP1, TRIM24, BBS1, PRRT1, NUDT2, NEU1, SH3BGRL2, FBXW4, MAP10,
KIF1B, NDUFAF8, NUP88, DBF4, NHLRC2, PYCARD, CFAP298, SHE, TBC1D1, KNDC1, THOC1, CENPO, COL1A2, SLC7A4, SYF2, ZDHHC22, DNAJC1, DTX4, RBM10, THADA, QTMAN, PCDH9, HLA-C, LARS2, SOX10,
SUGT1, ZNF207, RYR3, LHFPL6, ENSG00000268163, MMP9, FMN1, RPS10-NUDT3, GABARAPL2, MATCAP2, ADGRA3, ABCF2-H2BK1, APBB1, NOVA1, UTP6, ZFAND3, PCNX2, GOLM2, NUDT11, NCAM1, SLIRP, DENR, SPOUT1, PSKH1, GPT2,
FHIP1B, LYSET, SMG6, TBC1D4, MICAL2, CASKIN2, AARS2, POLR2D, ATP8B2, TMEM144, DUSP3, ATP6V1G2-DDX39B, HSPA6, DUSP26, METTL25, EXOC4, RAP1GDS1, SLC25A20, TNFRSF17, EVA1C, CTU1, DIAPH3, MRPL21, ZNF343, KCNN3,
ENSG00000277971, ZSCAN25, ESRP2, UBE4B, LRRC45, HDHD2, CSDC2, AXIN2, DLC1, GRID2, PARVB, PDSS2, FXN, CEP104, MPP2, CACNA1E, PDCD6-AHRR, L1CAM, NIPA1, CPT1B, PPP1R3C, KDM4C, RFX6, ADISSP, FRMD8,
ZNF880, IFNGR1, AFG3L2, DHX57, ITPR1, MCM6, ZKSCAN5, ITGA9, STOML1, GFAP, ZDHHC14, ADAMTS8, CLU, C8A, ARB2A, CAMK1D, DDX54, FOXO4, ADGRV1, COL1A1, SPHKAP, KAT14, FOXRED1, PBX2, MIF,
CEP15, CPSF4, NDUFAF3, BRK1, S100A1, FNIP1, NAP1L3, CPVL, HEPACAM, SNX3, NLGN1, SYAP1, AQP4, SLC40A1, TMEM150A, HSF2, STS, AHCYL1, DNAJB14, MAST4, ATP7A, GSTM3, NEUROD6, FASTKD3, SLC17A5,
ANKRD1, CSNK2B, TRPC4AP, ENSG00000283761, RTN4RL1, ZFAND2B, SHLD2, NME9, OSBPL6, LARP6, MATR3, RPS17, TCTA, ABCA8, IFITM10, ZNF428, BHMT, PLXNB3, SCNN1A, ZSCAN12, TARS3, RELT, KLC2, H4C2, GPR37L1
